Disease: pulmonary valve stenosis
Species: Xenopus laevis
Database: Alliance of Genome Resources disease annotations
Description: The pathologic narrowing of the orifice of the PULMONARY VALVE. This lesion restricts blood outflow from the RIGHT VENTRICLE to the PULMONARY ARTERY. When the trileaflet valve is fused into an imperforate membrane, the blockage is complete.
Identifier: DOID:6420
Synonyms: Pulmonary Stenose; pulmonary stenoses; Pulmonary Stenosis; Pulmonary Valve Stenoses; Pulmonic Stenoses; pulmonic stenosis
Parent terms: is a pulmonary valve disease; is a Ventricular Outflow Obstruction
Child terms with annotated genes: Watson syndrome (2); Noonan syndrome with multiple lentigines (6); tetralogy of Fallot (27)
Evidence codes: IEA electronic annotation

Associated genes (4):
- mgp.L (matrix Gla protein L homeolog): implicated via orthology, IEA based on MGP (Hsa)
- mgp.S (matrix Gla protein S homeolog): implicated via orthology, IEA based on MGP (Hsa)
- sos1.L (SOS Ras/Rac guanine nucleotide exchange factor 1 L homeolog): implicated via orthology, IEA based on SOS1 (Hsa)
- sos1.S (SOS Ras/Rac guanine nucleotide exchange factor 1 S homeolog): implicated via orthology, IEA based on SOS1 (Hsa)

Further genes annotated to more specific terms (35):
raf1.L, zfpm2.S, gata5.L, mthfr.L, gja5.L, gata6.L, krasl.S, braf.S, gja1.L, tbx1.L, nrp1.L, flt4.S, jag1.L, nf1.S, mthfd1.L, zfpm2.L, tbx1.S, hira.L, hira.S, gja1.S, gja5.S, nkx2-5.L, gata5.S, flt4.L, nkx2-5.S,
gata6.S, raf1.S, nf1.L, krasl.L, mthfr.S, gata4.L, tbx20.L, braf.L, jag1.S, gata4.S
